# Acrocephaly

Organism: Homo sapiens
Source: Enrichr library DisGeNET
Set type: genes associated with a disease
Resource: https://www.disgenet.org

Genes (24):
ALX4, BBS9, BMP2, EFNB1, ERF, EZH2, FERMT1, FGFR1, FGFR2, FGFR3, FREM1, GPX4, IFT122, MEGF8, NELL1, P4HB, PEX5, RAB23, SEC24D, SMAD6, TCF12, TWIST1, WDR35, ZIC1
